Salmonella enterica subsp. enterica serovar Agona str. SL483: curated Gene Ontology annotations
Source: UniProt-GOA
Evidence codes: ISS sequence or structural similarity

glycerol kinase activity (molecular function, GO:0004370)
- glpK (Glycerol kinase): enables, ISS

magnesium ion binding (molecular function, GO:0000287)
- cof (HMP-PP phosphatase): enables, ISS

phosphatase activity (molecular function, GO:0016791)
- cof: enables, ISS

protein homodimerization activity (molecular function, GO:0042803)
- hemF (Oxygen-dependent coproporphyrinogen-III oxidase): enables, ISS

ribonucleoside triphosphate phosphatase activity (molecular function, GO:0017111)
- yjjX (Inosine/xanthosine triphosphatase): enables, ISS

ubiquitin-protein transferase activity (molecular function, GO:0004842)
- sopA (E3 ubiquitin-protein ligase SopA): enables, ISS

glycerol metabolic process (biological process, GO:0006071)
- glpK: involved in, ISS

protein ubiquitination (biological process, GO:0016567)
- sopA: involved in, ISS

extracellular region (cellular component, GO:0005576)
- sopA: located in, ISS
